Pathway: calcium transport pathway
Species: Mus musculus
Database: Rat Genome Database Pathway Ontology annotations
Description: Calcium is pumped into organelles or out of the cell by pumps and exchangers to maintain the low calcium concentration necessary for cell viability. Many type of channels, some calcium-selective, others of lower selectivity or calcium-permeant, allow for the flow of calcium from external sources or internal stores into the cell to initiate many signaling events. The movement of calcium ions, which controls and maintains the calcium gradient, and calcium signaling, which the gradient promotes, are inextricably connected in the fabric of calcium homeostasis.
Identifier: PW:0001139
Parent terms: is a metal ion transport pathway; part of calcium homeostasis pathway
Evidence codes: ISO sequence orthology; TAS traceable author statement

Genes annotated directly (55):
- Atp2a1 (ATPase, Ca++ transporting, cardiac muscle, fast twitch 1): ISO PMID:19789383
- Atp2a2 (ATPase, Ca++ transporting, cardiac muscle, slow twitch 2): ISO PMID:19789383
- Atp2a3 (ATPase, Ca++ transporting, ubiquitous): ISO PMID:19789383
- Atp2b1 (ATPase, Ca++ transporting, plasma membrane 1): ISO PMID:19789383
- Atp2b2 (ATPase, Ca++ transporting, plasma membrane 2): ISO PMID:19789383
- Atp2b3 (ATPase, Ca++ transporting, plasma membrane 3): ISO PMID:19789383
- Atp2b4 (ATPase, Ca++ transporting, plasma membrane 4): ISO PMID:19789383
- Atp2c1 (ATPase, Ca++-sequestering): ISO PMID:19789383
- Atp2c2 (ATPase, Ca++ transporting, type 2C, member 2): ISO PMID:19789383
- Cacna1a (calcium channel, voltage-dependent, P/Q type, alpha 1A subunit): ISO PMID:21746798
- Cacna1b (calcium channel, voltage-dependent, N type, alpha 1B subunit): ISO PMID:21746798
- Cacna1c (calcium channel, voltage-dependent, L type, alpha 1C subunit): ISO PMID:21746798
- Cacna1d (calcium channel, voltage-dependent, L type, alpha 1D subunit): ISO PMID:21746798
- Cacna1e (calcium channel, voltage-dependent, R type, alpha 1E subunit): ISO PMID:21746798
- Cacna1f (calcium channel, voltage-dependent, alpha 1F subunit): ISO PMID:21746798
- Cacna1g (calcium channel, voltage-dependent, T type, alpha 1G subunit): ISO PMID:21746798
- Cacna1h (calcium channel, voltage-dependent, T type, alpha 1H subunit): ISO PMID:21746798
- Cacna1i (calcium channel, voltage-dependent, alpha 1I subunit): ISO PMID:21746798
- Cacna1s (calcium channel, voltage-dependent, L type, alpha 1S subunit): ISO PMID:21746798
- Cacnb1 (calcium channel, voltage-dependent, beta 1 subunit): ISO PMID:21746798
- Cacnb2 (calcium channel, voltage-dependent, beta 2 subunit): ISO PMID:21746798
- Cacnb3 (calcium channel, voltage-dependent, beta 3 subunit): ISO PMID:21746798
- Cacnb4 (calcium channel, voltage-dependent, beta 4 subunit): ISO PMID:21746798
- Cnga1 (cyclic nucleotide gated channel alpha 1): ISO PMID:12087135
- Cnga2 (cyclic nucleotide gated channel alpha 2): ISO PMID:12087135
- Cnga3 (cyclic nucleotide gated channel alpha 3): ISO PMID:12087135
- Cnga4 (cyclic nucleotide gated channel alpha 4): ISO PMID:12087135
- Cngb1 (cyclic nucleotide gated channel beta 1): ISO PMID:12087135
- Cngb3 (cyclic nucleotide gated channel beta 3): TAS PMID:12087135
- Itpr1 (inositol 1,4,5-trisphosphate receptor 1): ISO PMID:19133301
- Itpr2 (inositol 1,4,5-triphosphate receptor 2): ISO PMID:19133301
- Itpr3 (inositol 1,4,5-triphosphate receptor 3): ISO PMID:19133301
- Mcoln1 (mucolipin 1): ISO PMID:20716668
- Mcu (mitochondrial calcium uniporter): ISO PMID:22850819
- Orai1 (ORAI calcium release-activated calcium modulator 1): ISO PMID:22914293
- Orai2 (ORAI calcium release-activated calcium modulator 2): ISO PMID:22914293
- Orai3 (ORAI calcium release-activated calcium modulator 3): ISO PMID:22914293
- Ryr1 (ryanodine receptor 1, skeletal muscle): ISO PMID:20961976
- Ryr2 (ryanodine receptor 2, cardiac): ISO PMID:20961976
- Ryr3 (ryanodine receptor 3): ISO PMID:20961976
- Slc24a1 (solute carrier family 24 (sodium/potassium/calcium exchanger), member 1): ISO PMID:17716241
- Slc24a2 (solute carrier family 24 (sodium/potassium/calcium exchanger), member 2): ISO PMID:17716241
- Slc24a3 (solute carrier family 24 (sodium/potassium/calcium exchanger), member 3): ISO PMID:17716241
- Slc24a4 (solute carrier family 24 (sodium/potassium/calcium exchanger), member 4): ISO PMID:17716241
- Slc24a5 (solute carrier family 24, member 5): ISO PMID:17716241
- Slc8a1 (solute carrier family 8 (sodium/calcium exchanger), member 1): ISO PMID:17716241
- Slc8a2 (solute carrier family 8 (sodium/calcium exchanger), member 2): ISO PMID:17716241
- Slc8a3 (solute carrier family 8 (sodium/calcium exchanger), member 3): ISO PMID:17716241
- Slc8b1 (solute carrier family 8 (sodium/lithium/calcium exchanger), member B1): ISO PMID:22850819
- Stim1 (stromal interaction molecule 1): ISO PMID:22914293
- Stim2 (stromal interaction molecule 2): ISO PMID:22914293
- Tpcn1 (two pore channel 1): ISO PMID:20018950
- Tpcn2 (two pore segment channel 2): ISO PMID:20018950
- Trpv5 (transient receptor potential cation channel, subfamily V, member 5): ISO PMID:20716668
- Trpv6 (transient receptor potential cation channel, subfamily V, member 6): ISO PMID:20716668
